HLF
Homo sapiens, Harmonizome dataset CCLE Cell Line Gene Mutation Profiles

hepatic leukemia factor. This gene encodes a member of the proline and acidic-rich (PAR) protein family, a subset of the bZIP transcription factors. The encoded protein forms homodimers or heterodimers with other PAR family members and binds sequence-specific promoter elements to activate transcription. Chromosomal translocations fusing portions of this gene with the E2A gene cause a subset of childhood B-lineage acute lymphoid leukemias. Alternatively spliced transcript variants have been described, but their biological validity has not been determined. [provided by RefSeq, Jul 2008] (NCBI Entrez Gene Database, 3131)

Set type: cell line
Association: gene-cell line associations by mutation of gene in cell line
Measurement: gene mutation by hybrid capture sequencing

Genes (76):
ADAM18, ADAM28, AKAP9, ALPK2, ALS2, ASPH, AURKC, C1QTNF12, CACNB2, CARD10, CCDC50, CDK11B, CDK15, CDKN2A, CEP43, CHL1, CHRNA5, CLTCL1, CTBP2, CXCL12, CYLD, EDN1, ELL, EPHA6, ETV1,
FGFR2, FGFR3, FLI1, FN1, FOXP1, GRIA3, GUCY2C, HNF1A, ILK, ITGAV, ITGB4, ITPR2, KAT6B, KCTD14, KLK7, KMT2A, KSR2, LRP1, MAF, MAP3K14, MAPK14, MCL1, MLLT6, MPPED2, MYH9,
MYLK, NCAM1, NEK3, NFIA, NR1H2, NUP214, NUP98, PAX3, PDGFRA, PER1, PIGU, PIK3C2A, PRKDC, PXDN, RECQL4, SCD, SLCO4A1, SORL1, SULF2, TFPT, TNNI3K, TP53, TP63, TRPS1, TTN,
VEGFC
